iModulon: hilD-related iModulon
Species: Salmonella enterica Typhimurium LT2
Database: iModulonDB, dataset core
Category: Uncharacterized
Method: independent component analysis of an RNA expression compendium
Expression variance explained: 0.33%

Member genes:
- slrP (STM0800): leucine-rich repeat protein [Function unknown]
- STM1328: putative outer membrane protein [Function unknown]
- STM1329: putative inner membrane protein
- STM1330: putative DNA/RNA non-specific endonuclease [Nucleotide transport and metabolism]
- yegB (STM2129): putative MFS family transport protein [Intracellular trafficking, secretion, and vesicular transport]
- baeS (STM2130): sensory kinase in two-component regulatoyr system wtih BaeR [Signal transduction mechanisms]
- hilD (STM2875): regulatory helix-turn-helix proteins, araC family [Transcription]
- iagB (STM2877): cell invasion protein [Cell wall/membrane/envelope biogenesis]
- invH (STM2900): invasion protein [Function unknown]
- ygiD (STM3189): putative cytoplasmic protein [Function unknown]
- STM4310: putative inner membrane protein [Function unknown]
- STM4312: putative phage protein
- STM4313: putative cytoplasmic protein [Secondary metabolites biosynthesis, transport, and catabolism]
- STM4315: putative AraC-type DNA-binding domain-containing protein [Transcription]
